GO term: lipopolysaccharide-mediated signaling pathway
Species: Danio rerio
Database: Gene Ontology annotations
Description: The series of molecular signals initiated by the binding of a lipopolysaccharide (LPS) to a receptor on the surface of a target cell, and ending with the regulation of a downstream cellular process, e.g. transcription. Lipopolysaccharides are major components of the outer membrane of Gram-negative bacteria, making them prime targets for recognition by the immune system.
Identifier: GO:0031663
Synonyms: lipopolysaccharide-mediated signalling pathway; LPS-mediated signaling pathway
Parent terms: is a cell surface receptor signaling pathway; part of cellular response to lipopolysaccharide
Aspect: biological process
Evidence codes: IBA biological aspect of ancestor; IEA electronic annotation

Genes annotated directly (6):
- irak1 (interleukin 1 receptor associated kinase 1): involved in, IBA
- irak3 (interleukin 1 receptor associated kinase 3): involved in, IBA
- tlr4al (toll-like receptor 4a, like): involved in, IEA
- tlr4ba (toll-like receptor 4b, duplicate a): involved in, IEA
- tlr4bb (toll-like receptor 4b, duplicate b): involved in, IEA
- traf6 (TNF receptor-associated factor 6): involved in, IBA
